Organism: Homo sapiens
Source: Enrichr library Rummagene signatures
Set type: gene sets mined from supplementary tables of open-access papers
Resource: https://rummagene.com/

Labelled up (130):
- ACO1 (aconitase 1)
- ALDH18A1 (aldehyde dehydrogenase 18 family member A1)
- ALG6 (ALG6 alpha-1,3-glucosyltransferase)
- ALKBH5 (alkB homolog 5, RNA demethylase)
- ANXA3 (annexin A3)
- AP3B1 (adaptor related protein complex 3 subunit beta 1)
- AP3M1 (adaptor related protein complex 3 subunit mu 1)
- APOBEC2 (apolipoprotein B mRNA editing enzyme catalytic subunit 2)
- ARHGAP18 (Rho GTPase activating protein 18)
- ARHGAP24 (Rho GTPase activating protein 24)
- ARHGEF11 (Rho guanine nucleotide exchange factor 11)
- ARMH3 (armadillo like helical domain containing 3)
- ARPC3 (actin related protein 2/3 complex subunit 3)
- ATG4D (autophagy related 4D cysteine peptidase)
- BAHCC1 (BAH domain and coiled-coil containing 1)
- BIRC3 (baculoviral IAP repeat containing 3)
- BMS1 (BMS1 ribosome biogenesis factor)
- CARD11 (caspase recruitment domain family member 11)
- CD74 (CD74 molecule)
- CDT1 (chromatin licensing and DNA replication factor 1)
- CEP78 (centrosomal protein 78)
- CHEK2 (checkpoint kinase 2)
- CHRAC1 (chromatin accessibility complex subunit 1)
- CWF19L2 (CWF19 like cell cycle control factor 2)
- DCAF15 (DDB1 and CUL4 associated factor 15)
- DEPDC5 (DEP domain containing 5, GATOR1 subcomplex subunit)
- DHX33 (DEAH-box helicase 33)
- DOCK4 (dedicator of cytokinesis 4)
- DUSP11 (dual specificity phosphatase 11)
- DYNC1H1 (dynein cytoplasmic 1 heavy chain 1)
- EEFSEC (eukaryotic elongation factor, selenocysteine-tRNA specific)
- EIF2AK4 (eukaryotic translation initiation factor 2 alpha kinase 4)
- EP400 (E1A binding protein p400)
- EPB41 (erythrocyte membrane protein band 4.1)
- EPB41L2 (erythrocyte membrane protein band 4.1 like 2)
- EPS8L1 (EPS8 signaling adaptor L1)
- EXOSC10 (exosome component 10)
- FAAP24 (FA core complex associated protein 24)
- FAM111A (FAM111 trypsin like peptidase A)
- FAM53B (family with sequence similarity 53 member B)
- FOXRED1 (FAD dependent oxidoreductase domain containing 1)
- GBF1 (golgi brefeldin A resistant guanine nucleotide exchange factor 1)
- GLI2 (GLI family zinc finger 2)
- GON4L (gon-4 like)
- GYG1 (glycogenin 1)
- HADHA (hydroxyacyl-CoA dehydrogenase trifunctional multienzyme complex subunit alpha)
- HAUS7 (HAUS augmin like complex subunit 7)
- HCFC1 (host cell factor C1)
- HDAC1 (histone deacetylase 1)
- HELB (DNA helicase B)
- IKBKB (inhibitor of nuclear factor kappa B kinase subunit beta)
- INPP5D (inositol polyphosphate-5-phosphatase D)
- INTS4 (integrator complex subunit 4)
- ITPKC (inositol-trisphosphate 3-kinase C)
- JPT2 (Jupiter microtubule associated homolog 2)
- KCTD20 (potassium channel tetramerization domain containing 20)
- KDM2A (lysine demethylase 2A)
- KLHL6 (kelch like family member 6)
- LIG4 (DNA ligase 4)
- LIMS1 (LIM zinc finger domain containing 1)
- LRRFIP1 (LRR binding FLII interacting protein 1)
- MAP3K14 (mitogen-activated protein kinase kinase kinase 14)
- MBD1 (methyl-CpG binding domain protein 1)
- MDC1 (mediator of DNA damage checkpoint 1)
- MED15 (mediator complex subunit 15)
- MON2 (MON2 regulator of endosome-to-Golgi trafficking)
- MTRF1L (mitochondrial translation release factor 1 like)
- NAALAD2 (N-acetylated alpha-linked acidic dipeptidase 2)
- NAIF1 (nuclear apoptosis inducing factor 1)
- NFKB1 (nuclear factor kappa B subunit 1)
- NFKBIE (NFKB inhibitor epsilon)
- NLRP1 (NLR family pyrin domain containing 1)
- NR2C1 (nuclear receptor subfamily 2 group C member 1)
- NRBP1 (nuclear receptor binding protein 1)
- NSMCE1 (NSE1 component of SMC5/6 complex)
- OS9 (OS9 endoplasmic reticulum lectin)
- PARP4 (poly(ADP-ribose) polymerase family member 4)
- PATZ1 (POZ/BTB and AT hook containing zinc finger 1)
- PDS5A (PDS5 cohesin associated factor A)
- PIH1D1 (PIH1 domain containing 1)
- PIK3C2A (phosphatidylinositol-4-phosphate 3-kinase catalytic subunit type 2 alpha)
- PIK3CG (phosphatidylinositol-4,5-bisphosphate 3-kinase catalytic subunit gamma)
- PKNOX1 (PBX/knotted 1 homeobox 1)
- PLCG2 (phospholipase C gamma 2)
- PLEK (pleckstrin)
- PLEKHO2 (pleckstrin homology domain containing O2)
- PODN (podocan)
- POLR1E (RNA polymerase I subunit E)
- PPP1R15A (protein phosphatase 1 regulatory subunit 15A)
- PPP6C (protein phosphatase 6 catalytic subunit)
- PRKCD (protein kinase C delta)
- PRKD2 (protein kinase D2)
- PRKRA (protein activator of interferon induced protein kinase EIF2AK2)
- PSMA8 (proteasome 20S subunit alpha 8)
- PTBP1 (polypyrimidine tract binding protein 1)
- PTGR1 (prostaglandin reductase 1)
- PUS10 (pseudouridine synthase 10)
- RADX (RPA1 related single stranded DNA binding protein, X-linked)
- RAPGEF6 (Rap guanine nucleotide exchange factor 6)
- RASGRP4 (RAS guanyl releasing protein 4)
- RIOK1 (RIO kinase 1)
- RPS6KC1 (ribosomal protein S6 kinase C1)
- RPTOR (regulatory associated protein of MTOR complex 1)
- SALL1 (spalt like transcription factor 1)
- SDR42E1 (short chain dehydrogenase/reductase family 42E, member 1)
- SGO1 (shugoshin 1)
- SH3PXD2A (SH3 and PX domains 2A)
- SIK2 (salt inducible kinase 2)
- SIN3A (SIN3 transcription regulator family member A)
- SINHCAF (SIN3-HDAC complex associated factor)
- SIRT2 (sirtuin 2)
- SLC13A3 (solute carrier family 13 member 3)
- SLC15A3 (solute carrier family 15 member 3)
- SMURF1 (SMAD specific E3 ubiquitin protein ligase 1)
- SNRNP200 (small nuclear ribonucleoprotein U5 subunit 200)
- SRP72 (signal recognition particle 72)
- ST13 (ST13 Hsp70 interacting protein)
- ST13P4 (ST13, Hsp70 interacting protein pseudogene 4)
- ST13P5 (ST13, Hsp70 interacting protein pseudogene 5)
- TAF7 (TATA-box binding protein associated factor 7)
- TCIM (transcriptional and immune response regulator)
- THOC6 (THO complex subunit 6)
- TNFAIP2 (TNF alpha induced protein 2)
- TRIM26 (tripartite motif containing 26)
- UAP1L1 (UDP-N-acetylglucosamine pyrophosphorylase 1 like 1)
- VARS1 (valyl-tRNA synthetase 1)
- VAV1 (vav guanine nucleotide exchange factor 1)
- WDFY4 (WDFY family member 4)
- YJU2 (YJU2 splicing factor homolog)
- YY1AP1 (YY1 associated protein 1)

Gene list: PMC7577179-NIHMS1624874-supplement-1624874 SuppTable2.xls-135 Genes Up-Unnamed 6
Study: PMC7577179
